Oligodendrocyte progenitor cell, Spinal cord
Homo sapiens, CellMarker 2.0

Cell Ontology: CL:0002453
Papers: Interrogation of the microenvironmental landscape in spinal ependymomas reveals dual functions of tumor-associated macrophages. Nature communications 2021 (PMID 34824203)
Tissue: Spinal cord
Condition: normal

Marker genes (1):
- OLIG2 (oligodendrocyte transcription factor 2): experiment (PMID 34824203)
